Organism: Danio rerio
Source: Gene Ontology annotations
Aspect: molecular function
Evidence codes: IEA electronic annotation

Genes annotated directly (2):
- atp10a (ATPase phospholipid transporting 10A): enables, IEA
- atp10d (ATPase phospholipid transporting 10D): enables, IEA

GO term: glycosylceramide flippase activity
Catalysis of the movement of glycosylceramide from the exoplasmic to the cytosolic leaflet of a membrane, using energy from the hydrolysis of ATP. Glycosylceramides are ceramides containing a functional group derived from a sugar.
Identifier: GO:0140351
Synonyms: glycoceramide flippase activity; glycosylceramide flippase activity (exoplasmic to cytosolic leaflet)
Parent terms: is a sphingolipid intramembrane carrier activity; is a flippase activity
